GO0051864 histone demethylase activity h3 k36 specific
Homo sapiens, miEAA, miRWalk GO mature

microRNAs (19):
hsa-miR-1-3p, hsa-miR-324-3p, hsa-miR-505-3p, hsa-let-7b-5p, hsa-miR-296-3p, hsa-miR-744-5p, hsa-miR-92b-3p, hsa-miR-335-5p, hsa-miR-16-5p, hsa-miR-1226-3p, hsa-miR-193b-3p, hsa-miR-20a-5p, hsa-miR-17-5p, hsa-miR-149-5p, hsa-miR-124-3p, hsa-miR-378c, hsa-miR-26b-5p, hsa-miR-1229-3p, hsa-miR-769-5p
